Organism: Homo sapiens
Source: miEAA, TransmiR Transcription factors precursor

microRNAs (63):
- hsa-mir-10396a
- hsa-mir-1180
- hsa-mir-12124
- hsa-mir-12136
- hsa-mir-1224
- hsa-mir-1244-1
- hsa-mir-1248
- hsa-mir-1304
- hsa-mir-146b
- hsa-mir-21
- hsa-mir-3064
- hsa-mir-3124
- hsa-mir-3138
- hsa-mir-3143
- hsa-mir-3162
- hsa-mir-3198-2
- hsa-mir-3202-1
- hsa-mir-320a
- hsa-mir-3648-2
- hsa-mir-3675
- hsa-mir-378i
- hsa-mir-3940
- hsa-mir-4452
- hsa-mir-4485
- hsa-mir-4673
- hsa-mir-4674
- hsa-mir-4723
- hsa-mir-4745
- hsa-mir-4748
- hsa-mir-4750
- hsa-mir-5047
- hsa-mir-5087
- hsa-mir-5187
- hsa-mir-5188
- hsa-mir-568
- hsa-mir-583
- hsa-mir-6077
- hsa-mir-612
- hsa-mir-616
- hsa-mir-638
- hsa-mir-640
- hsa-mir-6515
- hsa-mir-661
- hsa-mir-663a
- hsa-mir-6748
- hsa-mir-6756
- hsa-mir-6766
- hsa-mir-6769a
- hsa-mir-6793
- hsa-mir-6800
- hsa-mir-6819
- hsa-mir-6864
- hsa-mir-6865
- hsa-mir-6878
- hsa-mir-6880
- hsa-mir-6886
- hsa-mir-6894
- hsa-mir-6895
- hsa-mir-7155
- hsa-mir-760
- hsa-mir-92b
- hsa-mir-943
- hsa-mir-9898

microRNA set: ELL2
